Organism: Pseudomonas aeruginosa PAO1
Source: Gene Ontology annotations
Aspect: biological process
Evidence codes: IBA biological aspect of ancestor; IEA electronic annotation

Genes annotated directly (1):
- rph (ribonuclease PH): involved in, IBA; IEA

GO term: rRNA catabolic process
The chemical reactions and pathways resulting in the breakdown of rRNA, ribosomal RNA, a structural constituent of ribosomes.
Identifier: GO:0016075
Synonyms: rRNA breakdown; rRNA catabolism; rRNA degradation
Parent terms: is a RNA catabolic process; is a rRNA metabolic process
